Organism: Saccharomyces cerevisiae S288C
Source: Gene Ontology annotations
Aspect: biological process
Evidence codes: IGI genetic interaction; IMP mutant phenotype; IPI physical interaction

Genes annotated directly (3):
- PTC2 (type 2C protein phosphatase PTC2): involved in, IMP PMID:9528768; IPI with IRE1 PMID:9528768
- VPS35 (retromer subunit VPS35): involved in, IGI with TIF4631 PMID:25533483
- DCR2 (phosphoprotein phosphatase): involved in, IGI with IRE1 PMID:16990850; IMP PMID:16990850

Further genes annotated to more specific terms (1):
ISW1

GO term: negative regulation of endoplasmic reticulum unfolded protein response
Any process that stops, prevents or reduces the frequency, rate or extent of endoplasmic reticulum unfolded protein response.
Identifier: GO:1900102
Synonyms: down regulation of endoplasmic reticulum unfolded protein response; down regulation of ER unfolded protein response; down regulation of erUPR; down-regulation of endoplasmic reticulum unfolded protein response; down-regulation of ER unfolded protein response; down-regulation of erUPR
Parent terms: is a regulation of endoplasmic reticulum unfolded protein response; is a negative regulation of intracellular signal transduction; is a negative regulation of response to endoplasmic reticulum stress
Regulates: negatively regulates endoplasmic reticulum unfolded protein response
Child terms with annotated genes: negative regulation of IRE1-mediated unfolded protein response (1)
